Relations of Homo sapiens NSMCE2 in MSigDB transcription factor motif sets, through Pathway Commons

NSMCE2 has its expression controlled by CEBPA; CEBPD; CUX1; DDIT3; EGR1; EGR4; ELK1; ESR1; ETS2; IRF2; IRF7; LMO2; PAX4; SREBF1; STAT1; STAT2; STAT5A; STAT6; TCF3; ZEB1.